Gene list: G-protein coupled receptor activity (GO:0004930)
Species: Danio rerio
Database: FishEnrichr library GO Molecular Function 2018
Set type: genes annotated to a Gene Ontology molecular function

Genes (342):
adcyap1r1a adcyap1r1b adgrb1a adgrb2 adgrb3 adgrd1 adgrd2 adgre10 adgre14 adgre15 adgre16 adgre5b.1 adgre7 adgre9 adgrg1 adgrg11 adgrg3 adgrg4a adgrg6 adgrg7.1 adgrl1a adgrl2a adgrl4 avpr1aa avpr1ab
avpr2aa avpr2ab avpr2l c3ar1 c5ar1 calcr calcrla calcrlb casr cckar ccr7 chrm1a chrm1b chrm2a chrm2b chrm3a chrm3b chrm4a chrm5a chrm5b cmklr2 crhr1 cysltr1 cysltr2a cysltr2b
drd4b exorh f2r f2r2.1 f2rl1.1 f2rl2 fpr1 fshr galr1a galr1b galr2a galr2b gcgra gcgrb ghrhr2 ghrhra ghrhrb ghrhrl gipr gnrhr1 gnrhr2 gnrhr4 gpr161b gpr17 gpr173
gpr174 gpr18 gpr183a gpr183b gpr184 gpr20 gpr22a gpr22b gpr26 gpr27 gpr34a gpr34b gpr34l gpr35 gpr4 gpr55a gpr63 gpr65 gpr78a gpr78b gpr84 gpr85 gpr88 gprc6a grm1a
grm1b grm5a grm5b grpr hcar1-1 hcar1-2 hcrtr2 hrh1 hrh2b htr1aa htr1ab htr1b htr1d htr1e htr1fa htr1fb htr2aa htr2ab htr2b htr2cl1 htr2cl2 htr4 htr5aa htr5ab htr6
htr7a htr7b htr7c igf2r kiss1ra kiss1rb lgr6 lhcgr LOC100005512 LOC100007225 LOC100329768 LOC100333265 LOC100334739 LOC100535160 LOC101882856 LOC101883414 LOC101884647 LOC101885188 LOC101885604 LOC101885642 LOC101886918 LOC564730 LOC571123 lpar4 lpar5b
lpar6a lpar6b ltb4r ltb4r2a ltb4r2b mchr1a mchr1b mchr2 nmbr npffr1l1 npffr1l2 npffr1l3 npffr2a npy2r npy7r olfcd1 olfcd3 olfcg1 olfcg12 olfcg2 olfcg3 olfcg4 olfcg5 olfcg6 olfcg8
olfcg9 olfch1 olfcj1 olfck1 olfck2 olfck3 olfcq1 olfcq10 olfcq19 olfcq2 olfcq3 olfcq4 olfcq5 olfcq6 olfcq8 olfcq9 olfcs1 olfcs2 olfcu1 olfcv1 olfcv2 olfcv3 olfcw1 olfcx2 opn1lw1
opn1lw2 opn1mw1 opn1mw2 opn1mw3 opn1mw4 opn1sw1 opn1sw2 opn3 opn4 opn4a opn4b opn4xa opn4xb opn5 opn6a opn6b opn7a opn7c opn7d opn8b opn8c opn9 oprd1a oprd1b oprk1
oprl1 oprm1 or137-8 or137-9 or90a1 or90b1 or90b2 or90d2 or90d3 or90e2 or90h4 or90j1 or92a1 or92a2 or92a7 or93a1 or93a7 ora1 ora2 oxtra oxtrb p2ry10 p2ry8 parapinopsina parapinopsinb
parietopsin prokr1a prokr1b ptger1a ptger1b ptger1c ptger2a ptger2b ptger3 ptger4a ptger4b ptger4c ptgfr ptgir pth1r pth2ra pth3r rgra rho rhol rrh rxfp1 rxfp2a rxfp2b rxfp2l
rxfp3 senp7b si:ch1073-155h21 si:ch211-119o8 si:ch211-132e22 si:ch211-132p1 si:ch211-137j23 si:ch211-184m13 si:ch211-203b20 si:ch211-229c8 si:ch211-240b21 si:ch73-125k17 si:ch73-151m17 si:ch73-379f7 si:dkey-100n23 si:dkey-117a8 si:dkey-148a17 si:dkey-163m14 si:dkey-165n16 si:dkey-178o16 si:dkey-1h24 si:dkey-247m21 si:dkey-27n14 si:dkey-33c3 si:dkey-42l23
si:dkey-47k20 si:dkey-6n21 si:dkey-83h2 si:dkey-94e7 si:dkey-96n2 si:dkey-9i23 si:dkeyp-118h3 si:dkeyp-3f10 si:dkeyp-4h4 si:zfos-169g10 sstr1a sstr1b sstr2a sstr2b sstr3a sstr5 taar10 taar12m taar13c taar14i taar19g taar19s taar20b1 taar20j tas1r1
tas1r2 tas1r3 tbxa2r tm4sf21b tmtops2b tmtops3a tmtops3b tmtopsb tshr uts2r1 valopa valopb vipr1a vipr1b vipr2 vmn2r1 zgc:194202
